Organism: Mus musculus
Source: Gene Ontology annotations
Aspect: molecular function
Evidence codes: ISO sequence orthology

Genes annotated directly (2):
- Fcgr4: enables, ISO
- Fcgr2b: enables, ISO

GO term: low-affinity IgG receptor activity
Combining with low affinity with an immunoglobulin of an IgG isotype via the Fc region, and transmitting the signal from one side of the membrane to the other to initiate a change in cell activity.
Identifier: GO:0019772
Synonyms: low affinity IgG receptor activity
Parent terms: is a IgG receptor activity
